TG(20:3n6/16:0/22:5(4Z,7Z,10Z,13Z,16Z))
Homo sapiens, Harmonizome dataset HMDB Metabolites of Enzymes

Link: http://www.hmdb.ca/metabolites/HMDB53681
Set type: metabolite
Association: protein-metabolite associations by manual literature curation
Measurement: association by literature curation

Genes (34):
MOGAT3, CD36, DGAT1, LIPC, LPL, LIPF, APOE, PNLIP, PNLIPRP1, PNLIPRP2, PLB1, DGAT2, P4HB, LIPE, CES1, CEL, APOB, CETP, APOA4, SLC27A1, MOGAT1, MTTP, CPT1B, LIPG, MGLL,
PNPLA4, LIPA, PNPLA3, MOGAT2, APOA5, CPT2, APOA1, APOC3, CPT1A
